Set: positive regulation of biomineral tissue development
Species: Homo sapiens
Database: Harmonizome dataset GO Biological Process Annotations 2025
Description: Any process that activates or increases the frequency, rate or extent of biomineral tissue development, the formation of hard tissues that consist mainly of inorganic compounds. (Gene Ontology, GO_0070169)
Link: http://amigo.geneontology.org/amigo/term/GO:0070169
Set type: biological process
Association: gene-biological process associations from curated gene annotations
Measurement: association by literature curation

Genes (44):
ACVR1, ACVR2A, ACVR2B, ADGRV1, ALOX5, AMELX, AMTN, ANO6, ATP2B1, ATRAID, BMP2, BMP4, BMP6, BMP7, BMPR1A, BMPR1B, BMPR2, CEBPB, FBN2, FBXO5, FZD9, GPM6B, ISG15, KL, MEF2C,
NELL1, ODAPH, OSR1, OSR2, P2RX7, PKDCC, PPP3CA, PTN, PTRH2, RXRA, RXRB, SLC20A2, SLC8A1, TENT5A, TFAP2A, TMEM119, VDR, WNT4, WNT6
